# sinoatrial node cell differentiation

Organism: Canis lupus familiaris
Source: Gene Ontology annotations
Aspect: biological process
Evidence codes: IEA electronic annotation

The process in which a relatively unspecialized cell acquires specialized features of a sinoatrial (SA) node cell. SA node cells are pacemaker cells that are found in the sinoatrial node.

Genes annotated directly (1):
- MESP1 (mesoderm posterior bHLH transcription factor 1): involved in, IEA

Further genes annotated to more specific terms (2):
ISL1 SHOX2

Identifier: GO:0060921
Synonyms: SA node cell differentiation; SAN cell differentiation
Parent terms: is a cardiac pacemaker cell differentiation; part of sinoatrial node development
Child terms with annotated genes: sinoatrial node cell development (2)
